# HSFY2 (heat shock transcription factor Y-linked 2)

Organism: Homo sapiens
Source: ChEA3 tissue library, fibroblast
Content: genes co-expressed with the factor in samples of this tissue

Co-expressed genes (300):
H2AZP3, ZNF660, INKA2, HAVCR2, PABIR3, LCTL, GCNA, GAL3ST1, YPEL1, CTXND1, RP11-6J24.3, AIPL1, RP11-753C18.8, CHST9, RP11-488C13.1, HDAC6, RTP1, RABL2B, KCNJ11, CH507-9B2.9, CBX4, DDX51, GNL2, GRAMD4P3, KARS1P3,
RP11-483G21.3, CHCHD5, RP11-176H8.3, RPL26P37, MRPL49P1, SHE, ZNF611, KDM2B, ART3, SPATA31A7, RP13-104F24.3, LAT2, GPRASP3, HCAR1, KRTAP9-6, IMP4, NCKAP5, SLC13A1, MTF1, TRIM63, RP11-162A23.5, PRSS27, TREML2, AC016582.2, RP11-451M19.2,
PACSIN3, AACS, ZNF962P, AC009967.3, KCTD18, VPS33B, TNFRSF13B, AP000347.2, CCDC62, CACNB3, RPL21P106, RP11-77H9.1, MSH5, TMPRSS3, HTR7P1, ZNF554, TSEN54, OSGEP, BCL2L14, SAC3D1, ZNF148, GINS4, PDILT, KHDC1, LRRC25,
AC136616.1, MYO18A, ELOCP33, ZNF431, ASB11, C2orf15, STX7, KLHL35, SIRPB2, RPL24P2, DIPK2B, SLC35G5, GRIK1, RP11-796G6.1, ZNF347, CTD-2542C24.2, RPAIN, HBG2, HSPD1P6, FRMPD1, PANO1, RP11-731J8.1, SLC35A3, MS4A7, FBXL8,
ZNF763, ALDH2, IAPP, AUNIP, PAQR6, ARHGAP33, RP11-566K19.12, EBPL, CA1, PTPN3, NWD1, THNSL1, BCLAF3, CREG2, ZNF724, POLR2J2, MPV17L, CASQ2, TMEM44, WFDC8, ACBD7, VKORC1L1, KLHL25, CD96, FRG2,
RPL21P126, OAZ2, NIPAL1, AC016712.1, DNAJC5G, FKBP2, NPAT, RP11-209M4.1, BCL2L11, ZNF275, TERF1P5, HAP1, CLDN16, PCDH12, NMUR1, SVOP, UGT2B11, RBM20, LRRC37A17P, RPL15P2, HMGB1P39, NOM1, ACAP1, CDK19, ZNF70,
GP5, RANBP3, P3H4, CMBL, RPS23P6, RDH13, CCDC198, CYP1A2, LY6G5B, RP11-270M14.1, ZCCHC9, ALG9, F2RL3, CLN3, ARID3B, CCDC38, HCN1, AC005154.7, SLAMF6, CYTH4, E2F3P2, GP1BB, DCDC1, CTC-559E9.6, MUC21,
AP000857.2, AC025335.1, SLC25A16, AGBL4, USP9YP3, PSTPIP2, MOCOS, ODAPH, RPL29P25, MKRN2OS, AC022210.2, TTLL2, EXOC3L2, MPIG6B, CMC4, G6PC2, USP13, SLC6A16, RP1-59B16.1, ZNF283, DDB2, AC092933.4, VRK3, RETREG2, LIX1,
ZNF101, PIP5K1B, NAIF1, NCOR1, DDX12P, GTF3C4, AC110926.4, ACP7, ZNF8, FTLP3, DENND5B, PRDX2P3, CYP4F3, BOLL, APOBEC3A, UBXN11, KCNG4, AC005752.10, KRT20, NT5DC3, IMMP1L, KIF17, JMJD7-PLA2G4B, RNF125, BST1,
CRTC3, UGT1A1, CRLF2, ENPP3, MAEL, NLRX1, LHFPL5, TMPRSS12, RP11-96J15.2, USP9YP28, AP1S3, DDX43, RP11-382D8.5, MLIP, LNX2, RP11-492M23.2, LRRC57, CASP9, PKD1L2, SPOP, PDXP, NOTO, MINDY2, HOGA1, LRRN2,
RP11-305B6.1, PRND, RAB42, CEP126, RP11-234A1.1, CDC42EP2, VSIG1, RP1-228H13.1, AQP6, PAAF1, RPL32P3, INAVA, PRELID3A, GFPT1, PLA2G2D, LRTM2, FBXW12, STAP2, CIBAR1P2, TBC1D30, PRORSD1P, GRHL1, SLC30A8, DDO, FOXRED2,
CDC20B, MRPL48, PSMD10P2, MORN1, NLRP8, EGFL8, FDXACB1, KANSL1L, SCNM1, ZNF859P, GPS2, CATSPERG, DISP2, VENTXP4, GALNT6, ACTR1A, MSL1, CLCN3P1, MLKL, ZNF599, PDSS2, BEND7, LRRC28, SPMIP8, ORAI2
